peaks
Homo sapiens, Harmonizome dataset GeneRIF Biological Term Annotations

Set type: biological term
Association: gene-biological term associations from literature-supported statements describing functions of genes
Measurement: association by literature curation

Genes (31):
AGT, APP, BCL2, DNMT1, DNMT3A, DNMT3B, DTNBP1, FABP3, GH1, GHR, GRIN1, HRAS, IGFBP1, IL11, IL1A, JUN, NAMPT, NFKB1, OPRD1, PAX6, PDYN, PLK1, REN, SAMHD1, SKP1,
SLC5A5, TIMP3, TIMP4, TNFSF13, TP53, YY1
